GO term: RNA polymerase II cis-regulatory region sequence-specific DNA binding
Species: Aspergillus nidulans FGSC A4
Database: Gene Ontology annotations
Description: Binding to a specific upstream regulatory DNA sequence (transcription factor recognition sequence or binding site) located in cis relative to the transcription start site (i.e., on the same strand of DNA) of a gene transcribed by RNA polymerase II.
Identifier: GO:0000978
Parent terms: is a RNA polymerase II transcription regulatory region sequence-specific DNA binding; is a cis-regulatory region sequence-specific DNA binding
Aspect: molecular function
Evidence codes: IBA biological aspect of ancestor; IEA electronic annotation

Genes annotated directly (3):
- htz1 (histone H2AZ): enables, IEA
- ANIA_11118 (uncharacterized protein): enables, IEA
- ANIA_11112 (uncharacterized protein): enables, IEA

Genes annotated directly: enables, IBA (80):
znfA, ANIA_06430, asqA, ANIA_01820, ANIA_07332, ANIA_10679, napA, ANIA_08377, ANIA_01962, ANIA_04878, ANIA_08035, creA, crzA, ANIA_03269, ANIA_07661, atfA, ANIA_05218, ANIA_06503, ANIA_06221, ANIA_02811, ANIA_01641, ANIA_06832, ANIA_10334, ANIA_01924, ANIA_04527,
ANIA_02296, ANIA_00825, ANIA_09328, cpcA, ANIA_05476, ANIA_05003, ANIA_00885, ANIA_11793, flbD, ANIA_02854, ace2, basR, ANIA_01518, srrA, MAT2, abaA, ANIA_06998, areA, atfB, ANIA_07170, ANIA_04263, sreA, ANIA_01265, ANIA_03549, mac1,
ANIA_03050, ANIA_06295, ANIA_03217, ANIA_04343, ANIA_08271, ANIA_04785, ANIA_02553, ANIA_03667, ANIA_05118, ANIA_06446, ANIA_10543, ANIA_02020, rlmA, ANIA_04521, ANIA_08643, ANIA_08111, ANIA_02009, ANIA_01298, ANIA_03369, ANIA_05583, ANIA_06396, ANIA_01812, ANIA_08391, apdR, ace1,
ANIA_09047, ANIA_10132, ANIA_01997, ANIA_08663, ANIA_11003

Genes annotated directly: contributes to, IBA (5):
- ANIA_08092 (uncharacterized protein)
- ANIA_05405 (putative APSES transcription factor Xbp1)
- ANIA_03154 (protein rgdA)
- hapE (CCAAT-binding factor complex subunit HapE)
- ANIA_06715 (putative APSES transcription factor (MbpA))

Genes annotated directly: enables, IBA; IEA (18):
ANIA_05966 ANIA_11212 ANIA_08858 ANIA_02270 ANIA_08357 ANIA_09538 ANIA_03637 ANIA_08735 amdX ANIA_06733 ANIA_05431 hxnR ANIA_04013 ANIA_07118 ANIA_00333 ANIA_00486 ANIA_05659 ANIA_04720
